Organism: Homo sapiens
Source: miEAA, miRPathDB GO Biological process mature

microRNAs (4):
- hsa-miR-185-5p
- hsa-miR-3154
- hsa-miR-6795-5p
- hsa-miR-6887-5p

microRNA set: short-term synaptic potentiation
